Organism: Homo sapiens
Source: Gene Ontology annotations
Aspect: biological process
Evidence codes: ISS sequence or structural similarity

Genes annotated directly (2):
- CPEB3 (cytoplasmic polyadenylation element binding protein 3): involved in, ISS
- CPEB2 (cytoplasmic polyadenylation element binding protein 2): involved in, ISS

GO term: negative regulation of cytoplasmic translational elongation
Any process that stops, prevents or reduces the frequency, rate or extent of cytoplasmic translational elongation.
Identifier: GO:1900248
Synonyms: down regulation of cytoplasmic translational elongation; down-regulation of cytoplasmic translational elongation; downregulation of cytoplasmic translational elongation
Parent terms: is a negative regulation of translational elongation; is a regulation of cytoplasmic translational elongation; is a negative regulation of cytoplasmic translation
Regulates: negatively regulates cytoplasmic translational elongation
